6-phosphofructo-2-kinase activity
Candida dubliniensis CD36, Gene Ontology annotations

Catalysis of the reaction: beta-D-fructose 6-phosphate + ATP = beta-D-fructose 2,6-bisphosphate + ADP + 2 H+.

Identifier: GO:0003873
Parent terms: is a phosphofructokinase activity
Aspect: molecular function
Evidence codes: IEA electronic annotation

Genes annotated directly (2):
- CD36_02170 (bifunctional fructose-2,6-bisphosphate 2-phosphatase/6-phosphofructo-2-kinase): enables, IEA
- CD36_10390 (6-phosphofructo-2-kinase): enables, IEA
